Vascular ring
Homo sapiens, Human Phenotype Ontology gene annotations

A developmental defect of the aortic arch system in which the trachea and esophagus are completely encircled by connected segments of the aortic arch and its branches. This occurs if the normal process of regression and persistence of the bilateral embryonic aortic arches fails.

Identifier: HP:0010775
Synonyms: Vascular ring of aorta
Parent terms: is a Abnormal branching pattern of the aortic arch

Genes with this phenotype in their diseases (4):
- CREBBP (CREB binding lysine acetyltransferase): Rubinstein-Taybi syndrome due to CREBBP mutations (OMIM:180849); Rubinstein-Taybi syndrome due to CREBBP mutations (ORPHA:353277, very rare); Rubinstein-Taybi syndrome due to 16p13.3 microdeletion (ORPHA:353281, very rare)
- EP300 (EP300 lysine acetyltransferase): Rubinstein-Taybi syndrome due to CREBBP mutations (OMIM:180849); Rubinstein-Taybi syndrome due to EP300 haploinsufficiency (ORPHA:353284, very rare)
- PIK3R2 (phosphoinositide-3-kinase regulatory subunit 2): megalencephaly-polymicrogyria-polydactyly-hydrocephalus syndrome 1 (OMIM:603387)
- TELO2 (telomere maintenance 2): TELO2-related intellectual disability-neurodevelopmental disorder (OMIM:616954, 1/6)
